microRNA set: heart contraction (GO:0060047)
Species: Rattus norvegicus
Database: miEAA, GO Annotations indirect mature

microRNAs (2):
rno-miR-1-3p, rno-miR-181a-5p
